Organism: Homo sapiens
Source: Gene Ontology annotations
Aspect: biological process
Evidence codes: IBA biological aspect of ancestor; IDA direct assay; IEA electronic annotation

Genes annotated directly (6):
- CBR3 (carbonyl reductase 3): involved in, IEA
- CYP4F11 (cytochrome P450 family 4 subfamily F member 11): involved in, IDA PMID:24138531; IBA; IEA
- CYP4F12 (cytochrome P450 family 4 subfamily F member 12): involved in, IBA
- CYP4F2 (cytochrome P450 family 4 subfamily F member 2): involved in, IDA PMID:24138531; IBA; IEA
- CYP4F3 (cytochrome P450 family 4 subfamily F member 3): involved in, IBA
- CYP4F8 (cytochrome P450 family 4 subfamily F member 8): involved in, IBA

GO term: phylloquinone catabolic process
The chemical reactions and pathways resulting in the breakdown of phylloquinone, vitamin K1, a quinone-derived compound synthesized by green plants.
Identifier: GO:0042376
Synonyms: phylloquinone breakdown; phylloquinone catabolism; phylloquinone degradation; phytomenadione catabolic process; phytomenadione catabolism; phytonadione catabolic process
Parent terms: is a vitamin K catabolic process
